# lin-35 (Retinoblastoma-like protein homolog lin-35)

Organism: Caenorhabditis elegans
Source: TransmiR v3, ChIP-seq

Level 1: binding at a predicted promoter (121):
cel-mir-1, cel-mir-1018, cel-mir-1021, cel-mir-124, cel-mir-1819, cel-mir-1824, cel-mir-1828, cel-mir-1829a, cel-mir-1829b, cel-mir-1829c, cel-mir-1830, cel-mir-1832a, cel-mir-1832b, cel-mir-1833, cel-mir-2, cel-mir-2207, cel-mir-2208a, cel-mir-2211, cel-mir-2212, cel-mir-2216, cel-mir-2218a, cel-mir-2218b, cel-mir-2220, cel-mir-2221, cel-mir-230,
cel-mir-231, cel-mir-239a, cel-mir-243, cel-mir-245, cel-mir-246, cel-mir-249, cel-mir-254, cel-mir-259, cel-mir-261, cel-mir-269, cel-mir-270, cel-mir-271, cel-mir-2953, cel-mir-34, cel-mir-35, cel-mir-354, cel-mir-356a, cel-mir-356b, cel-mir-36, cel-mir-37, cel-mir-38, cel-mir-39, cel-mir-40, cel-mir-41, cel-mir-42,
cel-mir-43, cel-mir-44, cel-mir-45, cel-mir-4807, cel-mir-4808, cel-mir-4809, cel-mir-4810a, cel-mir-4810b, cel-mir-4812, cel-mir-4813, cel-mir-4816, cel-mir-4920, cel-mir-4921, cel-mir-4922-2, cel-mir-4923a, cel-mir-4923b, cel-mir-4924, cel-mir-4925, cel-mir-4927, cel-mir-4929, cel-mir-4930, cel-mir-4931, cel-mir-4932, cel-mir-4933, cel-mir-4936,
cel-mir-4938, cel-mir-50, cel-mir-52, cel-mir-53, cel-mir-5545, cel-mir-5546, cel-mir-5549, cel-mir-5550, cel-mir-5552, cel-mir-5592-2, cel-mir-5593-2, cel-mir-5595, cel-mir-55b, cel-mir-58a, cel-mir-58b, cel-mir-58c, cel-mir-60, cel-mir-62, cel-mir-71, cel-mir-72, cel-mir-73, cel-mir-74, cel-mir-77, cel-mir-78, cel-mir-788,
cel-mir-790, cel-mir-796, cel-mir-799, cel-mir-80, cel-mir-81, cel-mir-8186-1, cel-mir-8190, cel-mir-8192, cel-mir-8197, cel-mir-82, cel-mir-8200, cel-mir-8205, cel-mir-8206, cel-mir-8208, cel-mir-8209, cel-mir-8210, cel-mir-8211, cel-mir-8212, cel-mir-84, cel-mir-86, cel-mir-87

Level 2: binding at a promoter supported by high-throughput data (26):
- cel-mir-64
- cel-mir-238
- cel-mir-56
- cel-let-7
- cel-mir-8186-2
- cel-mir-4934
- cel-mir-65
- cel-mir-79
- cel-mir-235
- cel-mir-54
- cel-mir-250
- cel-mir-2215
- cel-mir-229
- cel-mir-232
- cel-mir-228
- cel-mir-272
- cel-mir-61
- cel-mir-51
- cel-mir-55
- cel-mir-47
- cel-mir-66
- cel-mir-59
- cel-mir-800
- cel-mir-5551
- cel-mir-2213
- cel-mir-392
